microRNA set: Dnmt1
Species: Mus musculus
Database: miEAA, miRTarBase mature

microRNAs (4):
- mmu-miR-148b-3p
- mmu-miR-148a-3p
- mmu-miR-126a-3p
- mmu-miR-152-3p
